Organism: Arabidopsis thaliana
Source: AGRIS AtRegNet (part 3 of 5)

DAP-seq targets, PMID 27203113, continued:
AT3G18450, CBL3, AT3G20460, AT4G27652, AT3G54470, AT3G20395, AT5G21125, IDH-IV, AT1G61550, AlaAT1, AT3G49210, AT5G66985, pPLAIIIbeta, GPAT5, AT3G44245, AT5G64130, AT1G09920, AT5G28710, AT4G23740, AT5G60980, PPC3, BTS, DIS2, AT4G10860, AT3G29785,
ROC7, RLF, AT1G35333, AT1G48740, AT3G43950, AT5G23930, AT3G33055, PLE, AT1G09932, TOC64-III, EMB2016, WRKY71, AT3G23645, AT3G15610, RCAR1, Lhca5, ATRX, IAA28, AT1G25480, AT5G39865, BETA-OHASE 2, LOJ, AT1G70518, ABCG38, AT3G55580,
AT1G16310, AT5G15790, RBL10, PDS3, AT5G19890, AT2G12040, AT5G18220, AT2G14405, AT1G30700, RXW8, AT2G14390, PME61, AT3G44840, AT3G47670, AT5G27945, AT5G10420, AT5G55180, AT3G21080, RLP4, AT2G09795, AT1G10410, AT4G25170, AT5G04420, TDX, AT1G13145,
AT1G24792, AT5G27950, AT4G15890, AT5G19850, AT5G55370, AT2G25950, AT1G60330, AT1G14460, EXO70E1, AT5G41950, AT1G32930, CSLC12, AT1G30680, CYP81F2, AT5G65685, ATMS1, AT3G46750, NRPB4, AT2G26470, LHB1B2, AT1G02740, AT1G13760, ZFP1, AT3G11060, AT5G41810,
RVE1, AT3G27880, AT1G75260, PA2, DHDPS1, VHA-A, PUM7, CDKC;1, CHC1, AT3G02120, AT4G10414, AT1G51040, WRKY46, AT1G53380, AT5G04460, AT4G26460, AT5G29231, FBH2, BDG1, MIF3, AT4G12432, XK-1, AT2G26850, AT3G11740, AT5G01660,
AT1G75600, NAC099, AT1G21810, EMB3120, MIOX5, AT1G36950, GC6, BFN1, AT1G20470, AT1G72110, AT1G31258, AT1G51823, AT3G61810, AT3G55573, AT4G26630, AT5G11010, EBS3, AT5G28535, AT3G54970, AT2G03932, RNS2, AT5G40348, CBL5, NF-YB5, ZAT11,
AT5G25020, AT3G55646, GR, AT5G50335, AT3G23085, PP2A-2, PHOT1, AT2G34000, AT1G69050, AT3G32164, NAI1, AT2G40710, DCL2, AT2G15220, ZML1, AT3G50560, AT2G28507, ELO1, ST2B, UMAMIT42, AT5G22340, AT4G14615, AT4G14200, AT1G16940, CIPK19,
AT1G19540, AT4G10820, AT5G37990, AT5G46850, CLE12, BAS1, AT5G28237, AT5G14150, EDL2, AT3G43146, AT1G17510, AT5G44860, AT4G06644, OCT5, AT5G19473, AT3G50180, AT3G49820, AT1G48820, AT4G36530, AT4G15270, UTR6, TRIP-1, AT4G08410, PHS1, AT2G19230,
AT5G28052, EMB3101, AT2G06000, SR45, AT5G43211, RD26, AT1G43997, RTFL10, LINC3, EMB3147, UKL4, AT3G06830, HK5, AT4G16165, AT1G48195, AT3G13672, GAPCP-1, AT3G16330, AT1G53163, CRK14, GA2OX4, AT3G56870, AT2G41360, AT5G38895, RHS6,
AT1G01540, AT5G49990, MKK10, AT1G15540, MES5, AT4G07332, AT4G29930, AT3G26800, AT1G35710, SHI, AT5G45180, AT5G45210, AT5G64110, AT5G58900, AT1G44125, AT3G25090, AT5G40710, AT3G57950, APL4, FNR2, AT1G65481, GRF8, AT1G03920, AT1G52140, AT2G21250,
LEC1, AT5G57130, NUDX19, UGD2, AT3G46600, AT3G25221, AT5G61670, AT3G55605, IAA1, AT1G73550, ORP1B, RECQ4A, AT3G02160, AT5G64343, AT3G48770, AT1G58590, AT3G21530, AT3G07150, AT5G41310, EXPB2, AT2G04440, AT4G20480, AT1G70280, AT5G08270, AT3G25750,
AT1G55770, AT1G31900, PDF1.4, SON1, AT1G12665, FRS12, APS2, NLM1, GAUT13, AT4G31790, Erv1, AT5G61290, AT1G11020, GP ALPHA 1, AT2G01700, PMT5, AT5G39010, IMK2, BGAL4, AT2G11460, AT1G59850, SYP52, AT4G06614, AT5G41835, AT2G42885,
AT3G30219, ATERDJ2B, AT4G07470, bZIP43, AT1G50950, AT4G11945, AT3G45242, sks16, AT2G14940, AT3G27400, AT3G16310, AT4G36440, AT2G11510, AT5G59110, AT5G39900, RKD1, AT3G42646, AT2G32785, AT5G26233, RLK4, AT3G44610, SMB, AT1G26218, AT3G59500, AT2G26920,
CRCK2, PFI, LOG4, AT1G12810, NHX6, PIRL1, AT3G46450, AT2G22802, AT1G35570, PDE337, YUC2, AT5G28624, HA9, AT3G57500, ATCAD4, AT4G16810, AT1G10140, CYP714A2, AT1G30140, RSH2, AT1G14330, AT1G65010, AT3G05770, AT2G45060, AT4G19050,
AT5G33398, AT5G01300, ATH9, AT4G39810, PTL, AT1G24068, MYB56, AT2G37220, AT3G59455, AT2G46620, AT2G25185, TPS5, TBL37, RPS4, AT1G05920, AT5G28200, AT3G24000, AT2G11830, ASML2, AT1G56140, BIN2, AT5G13250, AT2G41590, RPL23AB, PRMT4A,
TCL1, AT3G18700, SPL15, JAZ10, AT4G21500, AT1G50910, PAM1, AT5G28698, AT5G62370, AT3G06590, AT4G03728, AT3G27327, ADR1, AL4, AT4G30990, NUDT6, AT2G35360, AT3G06660, CSLA11, ERDL6, AT1G62422, AT1G21550, ZF1, AT1G59970, PTB1,
RSL2, AT1G67800, LIL3:2, AT2G05640, FLA10, AT3G02860, AT1G59535, EFR, AHL19, AT4G20040, PP2A-1, AT2G25590, AT4G36515, AT1G43570, MPK15, UPB1, AT3G49900, AT5G52760, AT2G19130, AT5G51190, BETA-VPE, AGL26, AT1G03320, SCO1, SPDS3,
AT5G11220, AT5G55950, AT2G02870, AT1G07680, AT1G62320, ABCG18, 4CL3, MYB83, AT5G65910, AT3G62560, AT1G78420, AT2G37050, AT5G10750, ABCG32, AT5G27390, AT2G32885, AT5G56840, APD1, AT2G37820, AT2G37870, AT5G17730, MIR822, PLA2-DELTA, PME7, AT1G26515,
AT3G42115, HSC70-1, AIP2, AT2G11080, AT1G77746, AT5G01440, AT2G11020, AT4G00960, PKL, AT2G11870, AT5G18980, AT1G79240, AT1G33070, PP2-A12, AT2G14630, AT4G26288, TRM3, SYP124, ABCG11, AT1G48870, AT5G20450, AT4G27220, AT1G47405, ARPC1A, AT3G44810,
AT5G10340, AT2G04110, AT1G06730, AT2G46900, AT3G22440, AT1G77910, AT3G04850, ROT3, AT1G19650, AT3G43151, AT5G10020, IDD2, AT3G19390, TRM22, AT1G05577, AT2G16668, AT1G49570, HIPP21, UCC1, CYP76C5, AT4G13918, KNAT2, AT2G15029, AT3G22961, LAC10,
AT3G45248, GK-1, AT5G53100, AT4G09950, PUR5, SOM, AT1G22330, AT4G17915, ATBRXL2, WRKY61, AT1G48900, AT5G56900, TCP15, AT5G44660, AT2G01480, DEG2, AT1G65032, AT3G59320, AT2G42640, AT2G31700, AT5G35560, NAC053, UBP13, AT3G25640, PLDBETA1,
AT1G13940, NAC102, AT4G19470, NAP12, AT1G67200, AT2G15815, MYB53, PIRL4, AT5G20550, BGLU31, AT4G08032, AT2G10608, AT3G60110, AT1G34046, AT5G66960, AT5G45576, AT1G16960, GALK, AT2G32150, AT3G15460, AT3G21650, AT1G26558, MIR394a, KAPP, AGL48,
AT2G37435, QRT3, CSLC04, AT1G70960, PIN8, AT3G28550, AT4G06600, HSD6, AT4G04120, AT1G30590, EXPA16, MAM1, AT2G34280, AT5G03560, MNS3, MYB74, AT1G60990, AT4G20180, CYP705A5, AT4G07675, AT4G16850, AT4G23432, UPS1, AT1G14688, TES,
IQD5, AT3G05610, DOF6, CRL, AT5G27370, AT1G27990, AT4G23340, AT5G47250, APK, SKIP2, AT1G33170, AT1G06840, ZAC, CCD8, AT2G33360, AT1G28070, AT1G67238, AT2G42220, AT3G57958, AT2G38025, AT3G56320, AT3G61290, AT2G15600, AT2G14520, SS1,
AT2G40720, AT5G06125, AT2G14350, SKB1, AT5G66790, AT5G47818, BAS, AT5G39540, AT3G29060, AT3G09510, AT5G26760, AT2G41610, AT2G16015, AT2G06390, AT1G76280, AT5G05310, AT5G21940, DIR6, NAC042, MAK10, AT1G51650, AT3G27680, AT3G02060, AT2G38304, AT1G52610,
CAT2, RBL14, GAMT2, AT1G12000, AT3G03670, AT1G63040, AGO5, AT3G60580, AT3G07300, AT4G35270, AT2G33390, AT1G47880, CID8, PnsB5, AT3G12870, MPK9, PUP14, AT2G21230, AT5G22860, AT2G03630, SnRK1.3, SAC51, PEX19-1, GATA15, AT5G51390,
AT2G32200, RPAC43, AT5G41830, AT5G54820, RL3, AT2G10030, DWF4, AT4G07744, AT1G19860, AT4G04440, BGAL2, PUP18, LBD37, AT2G01840, TPS14, KCS3, AT3G46890, FBD1, AT4G39795, NF-YA6, WRKY57, RAS1, AT1G35940, AT3G42300, AT1G77020,
AT5G07790, AT5G54569, AT5G03060, AT2G36940, AT5G46040, AT5G13825, RSH4, AT1G53785, RAD5, AT4G34670, AT5G28890, ROP9, AT3G45490, AT1G66345, SIM, AT5G26280, AT1G11608, AT2G12540, AT5G50860, AT5G44760, PEX3-1, GLOX1, AT3G45673, AT3G43126, APY1,
AHL1, AT4G06752, AT4G06529, AT5G62030, AT1G03710, AT5G01430, AT5G27800, PEN2, AT3G42430, NPC6, AGP15, scpl41, AT1G77670, AT4G30180, AT1G65900, AT3G12390, CRK22, TIL, NAC004, AT5G19025, AT2G18540, AT2G26130, AT4G21640, AT1G22320, TBP1,
AT1G12190, AT1G72510, AT2G41000, KCO1, AT5G37080, AT5G47390, MYB106, AT1G27461, MEE34, AT3G05165, CCR1, AT4G35710, D6PKL1, HK1, AT1G07330, CGA1, ML5, NUDT24, AT5G38310, AT5G26990, MGT5, CYP705A1, PAP27, AT3G60300, AT4G16000,
GUT2, CRK40, RCAR3, AT4G33870, PBS3, AT1G02270, AT2G29610, SCRL24, AT1G12330, LOX1, LCR47, AT1G77820, AT5G18730, AT2G05632, AT5G42210, AT1G03103, AT5G64100, AT4G06553, AT1G33890, FAR8, AT1G21630, AT1G43910, AT2G10740, TAF2, GPDHC1,
AP4.3A, AT5G28235, AT3G24790, GH9A4, ZDS, AGL72, CPK27, AT4G12334, PNC2, AGP16, AT3G07700, AT1G21520, PLL2, AT4G09012, AT4G07519, AT5G38080, AT1G33820, AT1G74010, AT1G28591, QWRF8, TRM4, FBR12, ACR8, AT5G35796, AT1G05440,
AT3G29612, AT1G09160, AT3G48830, AT5G32060, ABCI21, UBP23, FAS1, TCP16, AT1G31310, AT5G25510, ATG8E, AT5G59230, AT2G24683, AT4G18260, MIR169e, AT1G07840, AT1G71710, PAPS3, MYB113, AT5G51650, AT5G45030, AT2G33970, AT5G26110, AT3G26530, AT3G44080,
TRX z, UMAMIT33, AT3G49320, TOPP3, AT1G72580, AT1G71980, AT3G29633, AT5G54045, AT1G69430, AT3G44798, AT3G53668, RGP2, SHR, AT4G08039, MIRO3, AT2G39590, AT5G26700, AT5G09560, AT2G23067, AT1G26240, AT3G13740, AT4G05170, AT5G26617, DELTA-TIP, NADP-ME4,
SMZ, IQD30, COPT1, AT3G42653, AT4G29790, AT5G27850, UNE5, AT1G47810, AT1G02630, AT5G52730, AT3G17560, AT1G16740, UBC6, CDS4, PGSIP4, AT2G01080, AT1G32650, AT3G43330, AT5G42910, HKL1, HB6, RANGAP2, AT3G52570, AT4G04423, XPO1A,
AT5G14920, AT4G11190, AT2G14440, AT4G06571, AT1G04490, CDF3, AT5G67290, AT4G33820, AT2G07788, AT4G30490, AT5G28642, AT2G26780, AT1G23110, AT2G19806, MEE44, AT4G10530, AT4G07515, AT3G42610, AT3G24700, AT5G19570, NAC084, KCS10, c-NAD-MDH3, AT3G59440, AT1G62975,
JAL33, AT5G23490, WRKY12, AT1G76954, AT1G66790, AT5G51900, AT4G13540, EDS16, AT5G27705, CLP2, AT1G34160, AT2G27330, HS1, CML30, AT5G35076, NAC088, AT4G11270, AT3G26610, AT1G49940, AT3G08885, CW7, AT1G64530, AT5G43245, MGDC, EXO70F1,
AT4G30630, AT2G24030, ATP-PRT1, PDLP2, AT3G46370, PEPKR2, AT1G26799, AT3G25590, AT4G23720, AT1G52420, sks5, ATI1, AT5G14770, AT2G35410, AT2G17525, AT5G28823, AT4G08176, AT5G26805, EIN2, AT5G34770, AT1G07280, AT1G59570, AT1G06330, CYP78A8, AT5G50150,
AT3G17260, TRM19, AT3G48400, AT5G14290, TIR1, UGT73D1, AT2G20330, AT2G06025, AT5G46270, ABCF3, SUR1, AT5G05670, MEE12, AT1G35420, AT1G41770, RTFL5, GLR3.4, AT1G35545, CIPK9, AT5G64650, AT3G63320, AT4G24200, AT1G62210, AT4G09070, ABCC13,
AT4G09170, FIP2, AT4G08570, AT2G39020, PSBR, AT1G57760, NRPD1B, WPP2, AT3G43722, bZIP68, UPL5, AT4G34750, MEE57, AT2G45040, AT1G59740, AT2G13190, AT1G34530, AT1G27490, AT5G37120, AGO3, TBL19, AT2G44070, AT5G59840, PEPC1, AT1G11480,
GEM, COL4, NERD, SDH7, AT5G54040, AT5G41460, PD1, AT4G05592, ACR7, DUR3, HSFA7A, NRT2.2, AT5G22990, AT4G36080, PI, AT4G29200, CAX5, PHR2, AT5G57820, CSN6B, CYP71B28, AT1G76250, AT2G34040, PHYA, AT5G53500,
AT5G04347, AT2G03330, AT1G49930, NADP-ME3, AT5G24500, RIC6, AT3G29050, AT3G41761, AT1G74140, GT72B1, AT1G46192, BPC2, AT2G47115, UMAMIT1, SWEETIE, FHY3, AT3G32899, AT1G43387, AT2G04570, AT2G07550, AT3G33565, AT1G52770, SAG18, AT4G23870, MYB26,
AT5G37350, MYB43, PIN1, AT1G29950, AT1G26950, PP2-B1, AT1G77940, AT1G35516, AT5G17930, AT1G50000, AT2G40120, ORC5, AT3G43652, AT3G10575, AT1G54420, AT3G10060, AT5G58390, AT4G20790, AT2G45920, AT2G18150, UBP17, AT2G23950, AT3G50040, PEX22, AT1G36732,
AT1G79290, AT3G47150, AT1G77310, AT2G12680, AT2G33845, AT2G03080, AT5G58720, MIR832, AT2G32220, AT5G45720, AT1G26762, AT2G24460, AT1G30130, AT5G25490, AT4G07324, WOX8, AT4G03813, MCD1, AT4G15630, HBP5, AT4G05340, FLN1, UBP14, AT1G68552, AT4G35880,
AAP7, AT1G77730, AT3G52800, AT5G17090, AT1G76140, AT1G09880, PUM25, AT3G27965, AT1G33190, AT5G27902, AT3G55890, AT2G07806, NUDX27, iqd15, Cpn60beta2, PTAC6, LAX2, AT3G19100, CYCD3;1, AT2G11440, TCP2, AT3G26340, AT2G46730, AT1G29580, AT5G58370,
AT1G75090, AT4G11400, AT3G46500, scpl25, GLC, AT3G09035, AT2G19582, AT3G43833, LCR11, AT5G47330, AT1G62480, REF4, AT4G15715, AT1G32950, AT4G19160, RABH1d, AT2G37600, AT3G03773, AT4G22545, AT5G49640, AT5G60966, GDH3, TPST, AT5G47225, AT3G09030,
AT1G12450, PP2C74, FH3, AT2G43540, AT4G11790, AT4G22214, DPE1, AER, AT5G50290, AT1G35625, AT3G44830, HDA7, PUCHI, AT1G03620, AT3G51050, AT2G39410, AT1G24220, AT3G43657, AT5G45410, AT1G22100, AT5G47400, MAKR6, EXL5, AT5G15140, AT3G03730,
CSY5, AGP18, AT1G14430, NAC020, AT1G45180, AT5G59680, TRM30, ERD14, AT5G12360, RRS1, TCP20, GSTZ1, AT1G34490, AT5G49430, ABCC10, AT5G38830, AT3G28020, THH1, AT3G44005, AT1G27660, MYB85, UGT72E2, AT5G52980, FBH4, AT1G50790,
AT5G65370, AT3G53980, AT2G15000, D2HGDH, GATA13, AT4G26580, AT2G18735, PFD5, AT5G43065, AT2G30000, AT3G45555, KAN2, BBX27, LEA3, ZCF37, AT5G14995, SCI1, AT1G35740, AT5G02420, AT4G08370, AT1G27620, BEE1, AT5G06430, AT1G61330, AT3G07790,
BAM7, RHS13, AT1G35663, AT4G33040, CYP94D1, AT4G10370, AT2G24696, CST, AT4G07425, ARP9, NDPK2, AT4G09530, AT3G13210, AT3G48120, CYP706A2, SOS4, AT2G19220, CML41, AT4G21060, AT3G48970, AT2G04305, AT3G03510, AT1G20132, AT3G49270, AT1G04910,
AT2G06370, BLH7, AT1G54530, AT5G03600, PFD3, VPS37-1, AT5G57785, AT1G26860, AT5G28920, AT2G07540, PAP19, AT5G10160, FAF4, AT3G58570, AT1G49850, AT1G79520, RAP2.10, HB-1, P5CS2, AT1G44224, AT3G29787, MEE56, FATB, HAC2, AT4G13968,
MYB107, AT1G26350, AT5G60840, GAPC2, AT1G53633, AT5G62760, AT1G55045, AT2G03990, AT1G02710, SWEET7, AT5G53850, AT5G43550, AT4G19780, AT5G02070, EXL6, AT3G55735, DAZ2, HCC1, AT1G63210, SCAB1, CYP71B12, EMB1241, ATBET12, AT1G40089, DHDPS2,
SADHU1-2, AT5G37760, AT2G28870, AT4G18630, AT2G04700, MYB57, AT1G23340, AT5G09490, CRF9, AT5G17440, CYCB1;4, AT1G29010, AT1G67190, AT3G46380, AT4G30350, AT5G16740, AT4G04745, NIA2, AT2G09862, HB25, ADL6, AT4G07706, AT5G28220, PP2-A15, AT1G55140,
BGLU27, AT5G58210, MIOX4, AT1G34660, AT2G02050, AT3G06620, AT2G17442, ABCG22, AT1G50570, CRF1, AT1G21925, AT1G23037, GLP9, AT2G40205, AT4G10390, ARP, AT2G39320, AT4G06570, MLP-300B, MES1, AT3G14040, AT3G15604, EDA36, AT5G41960, AT4G07550,
AT4G33770, AT3G01880, AT4G24790, AT1G68240, AT3G42650, AT5G24390, YSL5, AT1G45000, AT3G58430, AT3G07450, AT5G24735, MGP3, AT4G08073, AT5G63063, AT1G80020, BRXL4, AT3G29640, AT5G10210, MIR867, HDG2, AT5G46430, AT1G72530, AT2G30320, FRK1, AT5G16130,
AT2G05518, AT3G07260, AT1G15530, AT5G28880, AT5G51930, AT5G52280, AT3G28690, ASA2, AT2G28620, AT2G12660, AT1G69828, AT5G40180, LHCB2.3, EMB2296, AT2G47340, AT4G21930, AT5G01260, AT5G54560, AT4G34960, AT4G16150, AT1G70110, BGLU40, AT3G30380, AT3G46585, LOG2,
AT1G75000, AT3G51290, MRH1, AT3G16800, AT4G27100, AT1G09625, AT3G02790, CAB3, XTH15, AT1G14490, AT1G10586, AT2G37585, AT5G49860, AT3G14170, AT1G33660, AT5G54240, AT2G46490, AT4G23885, AT1G53370, PRT1, AT3G01085, AT1G54790, CKX3, AT1G31710, AT2G34670,
AT2G37980, VHP2;2, AT5G26912, AT4G34975, AT5G02580, AT4G27560, ABCB7, SNF7.2, COPT6, AT5G56310, GYRA, AT1G29640, AT5G67050, AT5G18940, AT1G21080, AT4G12940, AT4G03220, EXO70H2, CAT4, PSD, AT1G73630, AT3G27910, AT3G03420, ATS, AT1G36650,
AT4G07935, AGL67, AT5G19750, AT1G12244, PIP1;4, AT1G70209, AXR3, AT1G28630, TMN6, AT3G21360, BEE3, AT2G13300, AT3G22530, AT1G36406, FAF1, AT4G02840, AT5G45580, AT3G02810, AT4G00420, AT5G43180, AT5G58100, AT3G46186, AT4G21910, AT3G20362, CDT1B,
LARP1c, CXIP2, PIF7, ABCB2, AT2G15730, AT3G43580, AT5G49350, AT4G02120, AT5G61220, AT3G01325, FC2, AT4G00070, SIK1, MIR825, SSN2, PUR2, CDKD1;3, AT2G29500, AT1G79420, TPS04, AT5G37710, AT1G65875, AT3G12830, AtS40-3, AT1G01310,
LCR14, AT5G10410, PGSIP8, AT2G16016, GSTU26, AT1G60410, AT4G17240, AT1G67635, PUB25, AT2G02170, SCL30, MYB4R1, AT2G16595, AT5G35348, AT5G38290, cICDH, AT3G59480, EB1a, ROXY2, AT5G24750, ATSPS4F, NAKR1, AT3G47490, SKD1, FLK,
MNP, AT1G07175, AT3G08030, AT2G25780, MYB118, AT1G31450, CPR1, AT4G08097, AT5G26010, AT1G27410, AT2G44798, AT1G43930, AT3G24750, TBL24, ERF15, IPT8, AT3G50651, AT2G06902, AT3G09280, AT1G01240, ACS2, SWC2, AT4G13720, AT5G16880, NF-YB8,
AT4G11670, AT1G68160, AT5G37072, CRF3, ARF13, SHOC1, ZF14, AT1G57830, PUB22, SBE2.2, CPK22, AT3G62940, CCOAMT, AT1G09812, LURP1, AT3G08790, AT2G06095, AT2G43560, TOM3, AHBP-1B, AT1G10400, AT5G15060, AT4G12450, AT2G17115, LBD1,
AT5G44550, GPT, FUS3, PORA, AT5G45780, CYCD5;1, KMS2, AT2G27229, AT3G10330, UMAMIT22, AT3G51130, USP, AT2G01540, AT1G32570, OVA6, AT5G39645, AT2G07521, AT1G08985, AT5G18460, AT5G53010, AT1G62250, AT5G53700, AT2G27340, AT5G22430, AT4G05430,
AT3G32050, SWEET14, AT1G52315, ABA4, AT4G30060, SUVH4, NIP4;1, AT2G07640, AT5G58540, AT2G31005, AT1G79150, AT1G28640, GDU6, AT5G09620, SGR9, CIPK26, AT3G43570, RD21B, GLDP1, AT2G18140, SSL3, AT5G40970, SPR1, AT1G42698, TDT,
ERF13, AT4G15075, AT1G20950, AT1G33610, MLP328, FUT6, AT4G11810, ZFP8, AT1G36970, AT3G15450, AT1G43310, AT2G15292, AT3G04470, AT5G38020, AT1G25550, AT5G28690, AT4G09987, CYCT1;3, AT3G29420, AT5G11475, AT1G43330, AT2G25050, AT4G00320, AT1G75210, AT3G13610,
BASS2, AT4G06692, NEK6, LURE1.5, AT5G28635, AT2G01818, AT1G15420, AT1G67540, WRKY47, NAC019, AT1G12100, GTR1, sks14, AT1G70120, AT4G37620, AT1G07990, AT3G61826, AT3G27250, AT5G26300, DES1, AT4G31441, AGL86, ARR4, AT3G04960, WCRKC1,
AT2G38330, AT5G28960, RHD2, AT3G15534, AT2G02900, AT4G15140, AT2G13115, LBD18, ADC2, HIPP27, NRT2.5, AT5G49465, scpl31, FBS3, WPP3, AT1G70270, AT4G13996, AIR9, AT4G04270, AT5G38393, CYP78A7, FH, CRK5, PSY1R, AT2G25550,
AT3G30345, HB24, AT2G10120, AT5G34869, LON3, TSO1, AT1G17630, AT3G06440, SCRL9, AT2G45850, AT5G11020, AT1G48730, PLA2-ALPHA, AT1G63130, ACT12, AT2G39440, CYP38, LIP1, MYB10, AT4G34140, AT2G40130, ARC5, AUG3, AT4G07415, AT5G10110,
AT5G52800, HEMB1, AT5G08200, AT5G40450, AT3G30708, NPR4, SIP1A, AT4G34035, AT2G38640, RTFL20, AT3G59923, AT1G03040, EXO, AT5G54930, AT4G35720, ERF71, AT2G36430, AT5G19060, AT3G42656, AT5G47150, AT2G35900, WIN2, AT2G17990, PGSIP7, AT5G36297,
AT3G05810, AT1G68945, EPC1, PSD3, AT1G13448, XI-I, AT5G21535, PIL5, AT4G28170, AT1G08590, AT4G12050, GATL7, AT3G25240, AT3G43120, AT1G21525, AT1G57600, FYPP1, AT4G28405, AT5G24480, CYP71B9, AT2G09992, AT3G45400, DAW1, AT1G77290, AT2G26720,
AR791, AT4G08871, AT4G33780, AT3G42340, AT5G51540, HMA3, FH6, UTR2, AT3G18410, AT2G03660, AT1G78720, AT2G24530, AT5G22850, AT4G14060, AT2G18580, AT1G27040, HKT1, AT2G04990, AT1G61685, GH3.9, AT5G38370, AT4G01245, AT4G08280, AT3G50620, AT2G16580,
AT3G14470, GPAT4, SQE6, AT5G13225, AT2G13760, AT4G26880, AT1G76405, TPS8, VOZ1, RIC5, AT2G02720, AT3G29070, AT4G12360, AT5G34847, AT2G23780, PDCB3, scpl20, PCR11, AT5G57120, AT1G54700, GSTU25, AT1G68230, AT3G24513, CTF18, AT1G48490,
AT3G25150, AT5G11250, AT4G07970, AT5G05282, AT5G27820, PMEI5, AT1G25570, AT5G28469, NBR1, AT2G11820, GID1C, SCRL16, BON2, AT5G42265, AT3G46340, EDA25, AT5G67090, AT1G52600, AT1G36490, AT5G63930, AT2G29790, CYP96A4, AT4G36925, AT5G51790, AT4G18690,
MYB55, RPC14, PLC1, AT2G13480, AT4G18820, SP1L3, FTSH11, AOC1, AT2G31620, AT1G20590, AT3G48790, AT5G48550, BBX12, FMA, MIR161, AT3G43170, AT4G16745, SAC52, AT3G28370, CYP51G2, AT3G11930, AT2G21480, FQR1, KIN11, AT5G33303,
AT3G28530, DER1, HB23, AT1G49090, AT2G32110, PDIL5-4, UCNL, AT5G65490, AT2G23093, CGLD27, AT1G57570, AT1G31319, AT4G36460, SAUR22, WRKY30, CYP94C1, ENODL22, AT3G29725, AT1G19620, AT1G01660, AT2G01630, AT1G11220, BGLU15, AT3G13990, AT5G48500,
AT4G29640, AT2G12408, AT4G11175, AT4G13040, AT3G53950, PIRL9, AT2G07811, AT2G43450, AT1G36150, YUC5, AT4G34588, AT1G27290, AT3G42830, AT1G08440, DML1, AT2G31370, LURE1.3, AT5G65170, AT1G26970, GPX3, AT4G32370, FRO1, AT3G15470, AT2G16220, AT3G20370,
AT2G26865, GSTU2, AT5G11340, AT1G37000, STRS1, AT1G37113, AT2G45135, AT1G76911, AT5G26749, ABA3, AT1G05210, AT4G15730, CW9, AT2G19270, BRD4, BXL1, AT2G12910, AT1G50770, AT3G01210, TKPR2, ACA.l, AT5G66340, PDF1B, MES15, GCL1,
AT5G03890, ARA12, AT5G15265, AT2G40430, AT2G27228, ABCG43, AT1G47271, AT5G36260, AT5G14990, AT5G27690, MUR4, RCI2A, AT5G17160, AT5G27930, IGMT2, AT1G78480, PLDGAMMA3, AT5G46720, LCR72, AT1G02770, AT4G14920, AT5G42504, AT2G26110, AT4G02210, HB51,
AGL61, ATG12A, AT1G29980, AT3G44757, AT2G37470, AT1G73020, AT3G52960, PPOX, AT4G36970, PRK2A, AT1G53620, LACS9, AT4G27620, TRFL3, AT5G40720, AT3G49520, AT2G25169, AT4G18230, TRI, AT3G53010, AT4G26710, AT4G39060, AT3G52860, PFK3, AT1G33480,
AT1G76620, AT2G28660, AT5G35555, LysoPL2, TS1, AT1G49750, AT5G47170, AT5G37970, AT1G68960, AT5G49690, PAB7, AT3G28295, AT2G32340, AT4G09775, HPT1, AT4G07339, GlcNAc1pUT1, AT2G22460, AL1, AT1G76720, M17, CAX4, AT3G18170, AT1G08940, AT1G64650,
AT1G24320, AT3G27210, AT3G62270, AT5G49800, NP2, OZF2, AT3G15120, AT1G29520, ZFP4, AT4G34560, ENT4, AT1G05805, APC10, AT1G22120, AT3G52210, AT4G01897, AT4G33800, MRN1, AT3G47580, AT4G32610, 5PTASE11, AT3G57880, AT4G21445, GLN1.3, AT2G34610,
AT2G18530, AT3G32340, MC3, AT3G20885, AT3G02360, UNE12, RAP2.4, AT3G29643, NRAMP5, MIR172e, AT5G28622, AT2G27180, EIL1, AT2G47210, AT4G25020, UBP18, IQD25, AT1G69610, AT5G44680, MBD7, PDE340, AT1G62680, CXE20, AT5G60190, AT4G16660,
AT2G05915, AT2G17110, AT1G16680, AT1G61600, ARR6, AT5G49850, AT4G39720, AT2G39420, U1A, SEP4, NCED2, AT3G32455, AT4G35530, AT2G31985, AT4G28890, AT3G48900, PP2-B13, AT1G78030, AT4G18340, AT3G55795, AT4G06612, AT5G39390, sks11, UBC10, AT1G65710,
AT4G23610, AT1G22882, REP, AT5G58810, AT1G09250, AT2G48075, AT3G10439, AT1G07300, GUN4, AT3G29270, PBD1, KCS1, RLP47, LACS3, AT1G20060, MYB3, AT1G29270, AT1G29025, APL3, MLO6, PIP5K6, AT4G10170, AT3G22810, AT3G33115, At17.1,
AT1G27150, AT1G51900, GAE1, AT3G06920, AT4G08710, XXT5, AT4G35130, AT2G12510, GC5, TCP14, FEY, AT4G32924, AT2G03913, NEK1, AST91, OSH1, AT1G22700, FSD1, BBX10, CBF4, AT1G49330, AT2G32280, AT3G09340, AT3G42186, GSTU24,
MSR2, AT3G30187, AT5G48510, AT1G11780, IQD16, AT2G06400, AT4G17720, AT4G08740, AT3G47140, MIR156e, AT3G23510, AT4G15240, AT1G80500, AT3G15330, AT2G47120, AT2G03350, AT5G41614, AT3G30190, AT1G10610, SIRANBP, IDD11, AT2G04060, AT5G13210, AT1G42650, RTFL4,
AT4G32670, AT3G03341, AT4G14415, GLR1.3, QRT1, AT4G32110, AT1G28180, AT1G11925, AT3G10810, CDPK9, THY-1, MIR413, AT2G20721, AT5G46080, CLE21, AT1G30350, AT2G17070, NAC065, TPS11, AT3G21040, AT2G17845, AGP22, AT2G30120, AT2G20320, AT4G03830,
AT1G35186, AT3G42920, TOPP5, AT3G48346, AT1G18980, AT5G50915, AT5G40620, AT3G52742, PUB9, GBF3, AT3G42200, AT2G46192, AT3G29040, AT5G26290, AT2G20280, AT3G17020, AT2G46940, AT5G11425, ACOS5, GolS4, AT2G28940, HWI1, NPC2, AIL6, AT4G07967,
AT4G31630, ENODL20, AT4G25830, AT2G31740, AT1G24650, AT3G53850, GGPS4, STT3A, AT2G16385, AT1G43580, NET1B, AT1G78780, RLP36, AT2G28780, AGP26, PLDALPHA3, AT1G72220, AT5G37240, AT5G35340, AT5G23908, AT5G25820, FANCM, MDAR1, AT1G16760, AMSH3,
AT4G19829, AT1G26620, AT1G72780, AT4G19740, AT1G05730, AT1G43010, TGG3, AT4G07890, AGT3, AT5G02640, AT1G64600, AT3G12840, AT4G24600, AT5G28285, AT1G12020, AT5G48240, CYP705A12, RECQSIM, DJ1D, GA2OX2, AT5G45973, PDF2.1, RTL1, AT5G54220, bHLH38,
AT1G76980, AT3G50340, AT4G03230, ARLA1A, AT2G11940, AT4G32750, SP1L1, AT2G19120, AT3G06868, AT2G45161, AT2G26090, MIRO1, ZKT, AT2G21020, AT1G07747, AT5G43120, MIR157a, RH8, AT5G53020, AT4G22066, FPF1, UMAMIT28, J20, AT1G05960, AT3G05525,
AT4G09647, AT1G22980, AT3G07280, AT5G39840, AT1G47530, AT4G31210, AT5G27920, PFS2, ORC3, LCR30, HEN4, ADT4, EMF2, AT1G49730, MUG7, MYB64, PDLP8, SPL12, SR34, AT5G44568, UBQ14, AT4G33960, AT1G68580, GSTZ2, AT2G36470,
EXT4, AT3G61610, AT5G49840, AT5G01075, AT5G35526, AT3G29330, AT1G30190, SUMO5, AT4G12426, MYB23, CYP708A2, AT5G41670, SLK3, AT5G25280, AT4G18850, UMAMIT47, AT1G64142, AT1G54220, AT4G33060, AT1G78310, ABCG2, AT4G07760, AT3G62190, AT2G03900, AT1G35830,
AT3G11860, SKIP4, CSN6A, CRK39, ORG4, CIPK8, AT2G03140, AT5G06740, AT3G45790, WAVE2, AT2G39170, XBAT34, AT3G23370, AT5G19970, TOE2, AT2G25910, AT5G40460, COL5, ARP5, AT1G37037, SYN4, AT5G42740, MYB104, EMB2083, AT1G04000,
EIF4A1, AT3G45450, PGI1, CYP91A2, AT5G56240, AT5G03900, AT4G06744, AT2G14370, AT1G15680, AT2G31440, CIPK15, AT3G42450, AT4G17505, APS3, AT4G39320, AT1G12423, AT5G43660, AT1G35995, AT3G59300, CNGC9, AT1G35400, U2.7, AT5G34840, AT1G76580, AT3G53940,
AT1G67060, AT1G11905, AT2G07400, AT1G22460, CYP706A1, AT3G21410, DND1, PEN3, AT3G16565, CAX2, AT1G75460, UPL7, AT4G12190, AT4G28020, NTRC, AT1G03200, AT5G48657, AT2G11010, KCO6, UBA1A, AT1G07440, AT2G10460, AT4G03298, MEE23, ALDH6B2,
UBC19, AT2G22620, AT1G77855, COP1, AT2G18900, AT4G03580, AT5G28250, CLF, AT3G32195, AT5G35890, AT3G30745, AT3G06770, AT2G30670, AT5G25550, EXPA6, emb1579, AT1G74870, AT1G75900, AT2G36540, AT4G12423, AT5G18610, AT2G44770, AT1G51540, AT4G16195, AT3G16370,
NPY3, AT3G06019, HA8, AT1G53060, AT1G56020, PME44, RUP2, AT5G28100, AT5G50175, AT5G07225, AT1G54775, AT5G35912, AT5G04760, AT4G28840, AT2G35220, AT3G27980, AT4G02320, AT5G60610, AT2G19140, AT1G61090, AT2G25482, AT4G14368, CYP81H1, AT1G71240, AT1G64340,
AT4G02733, CUL3B, AT4G08730, SULTR1;2, AT5G17500, MYB108, AT1G12670, VAL3, NRPB3, AT5G46260, AT5G53220, AT1G09980, AT1G62301, AT1G68820, AT4G16580, AT3G12370, AT4G06646, PUM18, AT5G66800, AT1G72290, SOG1, AT3G07120, AT5G57010, AT5G56061, AT5G26731,
AT5G22590, AT3G45730, AT1G06880, CAF1a, AT4G22760, AT1G56300, RAC2, DMR6, NAC082, AT1G42430, AT1G14580, ENT6, AT5G64150, AT5G35200, BEL1, NEET, PHYLLO, YUC1, AT5G55855, AT2G19550, AT4G17470, AT5G52130, GN, TRFL1, AT-IE,
RER1, ABCE1, AT2G38350, SPDS2, HPR3, REF6, CHX17, AT3G27331, AT3G15670, UBC34, AT5G15740, AT4G03170, AT1G67950, AT4G22090, MIR395c, AT2G15025, RALFL16, AT5G44973, AT5G47070, PAP10, DEG13, XIP1, AT1G62305, BPC3, AT5G39920,
AT5G05040, CNI1, AT5G38980, AT3G15720, NdhL, AT1G68390, AT3G56280, AT3G23850, AT1G75880, AT1G21300, AT5G26740, AT2G16870, AT2G33205, AT1G06590, AT3G20898, AT4G11340, ARI16, AT3G42206, AT3G26440, AT1G09935, PMEAMT, AT5G64430, AT3G31005, AT4G14548, AT1G07210

Transcription factor: AT5G60130
